# microtubule organizing center

Organism: Homo sapiens
Source: Harmonizome dataset COMPARTMENTS Experimental Protein Localization Evidence Scores
Set type: cellular component
Association: protein-cellular component associations by integrating evidence from experimental studies
Measurement: association by data aggregation

An intracellular structure that can catalyze gamma-tubulin-dependent microtubule nucleation and that can anchor microtubules by interacting with their minus ends, plus ends or sides. (Gene Ontology, GO_0005815)

Genes (290):
PCNT, CDK5RAP2, INPP4B, PCM1, WDR37, TACC3, TOP6BL, TERB2, MKKS, CEP170, NECTIN3, TTI2, PCYT2, ZNF766, AACS, NFE2L2, MDH1, CASP8, MAP7D3, DYNC1H1, MYCBP, NDRG2, PEAR1, CROCC, AVEN,
APOA4, CDC45, TTC39A, DYNC2I1, MED20, MAPRE1, KEAP1, WDR83, ADCK2, COBL, N4BP2, PRICKLE3, RENBP, THAP6, BCAR3, RPAP3, ATP11B, MICALL1, CEP20, RAB23, PKN2, WDR90, SAXO6, PLK4, LGI2,
NUDT17, LONRF1, HIPK1, ENGASE, YIF1A, QRSL1, SMAD4, ZFAND1, RAPH1, UXT, CEP97, UQCC6, CEP152, CLEC11A, APEX1, MED12, SNAP29, FLII, FAM184A, CYLD, TNFAIP3, HAUS2, HAUS7, LIPT2, KATNA1,
ATF4, TDRKH, TUB, TMC3, ZNF76, AATF, CYB5D2, CSK, FRMD4B, TBC1D9, CCDC66, KIFAP3, MCM3, MINDY1, SLC35A5, BRMS1, PNPLA7, GPR132, DNAL1, DNAL4, BUD31, KIF5B, ATG5, MYO5A, NIN,
HPS4, TUBGCP5, TUBGCP4, AK5, UNC5CL, HEY1, CEP164, PAN3, TSEN2, C9orf40, EDRF1, SLC1A4, TRIM38, SOCS6, GINS4, DYNC2I2, EIPR1, SYNJ1, TXLNA, SNORA25, NCAN, ZRANB3, DPF2, FRMD5, MTCL3,
DNAJC5, DNAJC8, AKAP9, AKAP7, NTRK3, AUNIP, CCDC15, ZNF280D, MTMR11, CYB5B, OSGEP, ID2, COP1, CAPRIN2, PODXL, JAZF1, BLTP1, PLEKHA4, STXBP1, GAS6, RAB11FIP5, RAB11FIP3, RAB15, TIPARP, ATG4A,
DAPK1, OGT, DDHD2, SFR1, P2RY11, HSCB, TYSND1, NIT2, KIAA0753, TRPC4AP, TWSG1, CEMIP, OBSL1, ZFP90, MAPKAPK2, ZNF274, CLDND1, RIC8B, CHMP1A, UBQLN4, COL21A1, PRSS8, HOOK3, OAZ1, POLR3H,
POLR3E, POLR3F, KXD1, CLMB, CPA4, SLAIN2, MBP, CEP192, USF3, DCTN2, AAAS, NUP107, ARHGAP40, RSRC2, MPHOSPH9, PGLS, NGLY1, CCP110, FKBP11, SORBS1, SNAP91, PSMB4, BBOF1, DLGAP5, GSDMC,
PRKAR2B, XRCC4, GPR142, HEMK2, LRRC7, KIFC1, TSPYL2, ZNF519, INPP1, BLOC1S6, CEP128, TRIM2, DENND10, CHPF, ANAPC7, CAPS2, IFT43, MEAF6, TRAPPC14, ZNF112, DEMA1, MAP4K3, LAS1L, HMMR, DCAF13,
ZNF408, GNB5, RIOK3, MMP15, PXN, KCTD4, PMS1, VPS37A, UBR4, AGPAT2, ENKD1, PXK, PDE8B, TET1, VLDLR, HARBI1, UBASH3B, TMEM132C, RBM39, ANKRD45, CENPU, EXOC6, TLN1, DHRS1, ELL2,
TRAF3, EYA2, EYA4, ACADS, PSMA1, SYTL4, CCDC57, GP1BA, TFAP2A, CNTROB, ALPK1, DYNC1LI1, ARHGAP29, ASAP1, ADNP, CUEDC1, TCEA2, SMAD7, ZNF701, ANKAR, VANGL1, AURKA, NHERF1, CPE, PDGFA,
ARL6IP6, CD82, TRPM2, NCAPG, APOL6, ZC3H8, USP37, NAE1, PAFAH1B1, PACRGL, RPIA, FNIP2, PPP2R1B, TRDMT1, CEP350
